# cytosolic transport (GO:0016482)

Organism: Saccharomyces cerevisiae
Source: YeastEnrichr library GO Biological Process 2018
Set type: genes annotated to a Gene Ontology biological process

Genes (48):
- ANY1 (Any1p)
- BOS1 (Bos1p)
- BTN2 (Btn2p)
- CDC50 (aminophospholipid translocase regulatory protein CDC50)
- CHC1 (clathrin heavy chain)
- DOP1 (Dop1p)
- ENT3 (Ent3p)
- ENT5 (Ent5p)
- FAB1 (1-phosphatidylinositol-3-phosphate 5-kinase)
- GGA1 (ubiquitin-binding protein)
- GGA2 (phosphatidylinositol 4-phosphate-binding protein)
- GOT1 (Got1p)
- LAA1 (AP-1 complex accessory protein LAA1)
- MON2 (Mon2p)
- MUK1 (guanine nucleotide exchange factor MUK1)
- MVP1 (Mvp1p)
- PEP3 (tethering complex subunit PEP3)
- PEP5 (tethering complex subunit PEP5)
- PEP7 (phosphatidylinositol-3-phosphate binding protein)
- PEP8 (retromer subunit PEP8)
- RAV1 (Rav1p)
- RGP1 (Rgp1p)
- RHB1 (putative GTPase RHB1)
- RIC1 (Ric1p)
- SFT2 (Sft2p)
- SNX41 (Snx41p)
- SYS1 (Sys1p)
- TDA3 (Tda3p)
- TLG1 (Tlg1p)
- VPS16 (tethering complex subunit VPS16)
- VPS17 (retromer subunit VPS17)
- VPS21 (Rab family GTPase VPS21)
- VPS29 (retromer subunit VPS29)
- VPS30 (beclin 1)
- VPS35 (retromer subunit VPS35)
- VPS45 (Vps45p)
- VPS5 (sorting nexin 1)
- VPS51 (Vps51p)
- VPS52 (Vps52p)
- VPS53 (Vps53p)
- VPS54 (Vps54p)
- VPS9 (guanine nucleotide exchange factor VPS9)
- VTI1 (v-SNARE protein VTI1)
- YHR022C (uncharacterized protein)
- YPT52 (Rab family GTPase YPT52)
- YPT53 (Rab family GTPase YPT53)
- YPT6 (Rab family GTPase YPT6)
- YPT7 (Rab family GTPase YPT7)
